Set: NSC-645827 TTD 00009776
Species: Homo sapiens
Database: Enrichr library DSigDB
Set type: genes related to a drug: targets, kinase assay hits, perturbation signatures and literature links
Resource: http://tanlab.ucdenver.edu/DSigDB/DSigDBv1.0/

Genes (12):
- DNMT1 (DNA methyltransferase 1)
- EYA2 (EYA transcriptional coactivator and phosphatase 2)
- FEN1 (flap structure-specific endonuclease 1)
- IDH1 (isocitrate dehydrogenase (NADP(+)) 1)
- IL1B (interleukin 1 beta)
- MITF (melanocyte inducing transcription factor)
- NQO1 (NAD(P)H quinone dehydrogenase 1)
- NR5A1 (nuclear receptor subfamily 5 group A member 1)
- NR5A2 (nuclear receptor subfamily 5 group A member 2)
- RACGAP1 (Rac GTPase activating protein 1)
- SIX1 (SIX homeobox 1)
- TDP1 (tyrosyl-DNA phosphodiesterase 1)
